Disease: Low Tension Glaucoma
Species: Homo sapiens
Database: DisGeNET, all sources
UMLS: C0152136
Class: Disease or Syndrome

Score 0.3 or more (1):
- SLC1A1 (solute carrier family 1 member 1)

Score 0.1 to 0.3 (9):
- HSPD1 (heat shock protein family D (Hsp60) member 1)
- SLC1A3 (solute carrier family 1 member 3)
- SOD1 (superoxide dismutase 1)
- CDKN2B-AS1 (CDKN2B and CDKN2A antisense cis and trans regulatory RNA 1)
- OPA1 (OPA1 mitochondrial dynamin like GTPase)
- OPTN (optineurin)
- ZFPM2 (zinc finger protein, FOG family member 2)
- TBK1 (TANK binding kinase 1)
- TMEM263 (transmembrane protein 263)

Score below 0.1, mostly text-mined (93):
MYOC, TLR4, CDKN2B, MTHFR, APOE, EDN1, EDNRA, NOS3, SIX1, NCK2, SRBD1, ELOVL5, WDR36, ATOH7, CAV2, CSF2, HK2, LAMC2, LOXL1, MMP9, SIX6, PLXNA2, SHBG, TNF, SELENBP1,
TANK, CCHCR1, ASB10, GLC1P, ABCA1, ABO, ADRB1, AGTR2, AKT1, AKR1B1, CAV1, CYBA, CYP1B1, DOCK3, EDNRB, EPO, ESR2, FDXR, MTOR, GALC, GLC1B, GNS, HLA-DQB1, HLA-DRB1, HSPA1A,
HSPA1B, ICA1, IL1B, IL6, CXCL8, MMP14, NAP1L1, PTEN, PTPRJ, REN, CCL2, SOD2, TLR2, TP53, GAS7, SQSTM1, DCLK1, NAPSA, TBKBP1, MFN2, ACOT8, VAV3, NCKAP1, CHEK2, XPOT,
ARHGEF12, OPTC, HSPA14, TRMO, PARL, MFN1, RPGRIP1, AZI2, FNDC3B, AGBL2, NAA25, PLXDC2, MVB12B, OPN4, GLCCI1, TMTC2, TAB3, RASSF3
